Organism: Homo sapiens
Source: Enrichr library Rummagene kinases
Set type: gene sets mined from supplementary tables of open-access papers
Resource: https://rummagene.com/

Genes (190):
ACO2, ACTB, ADGRG1, AGAP2, AHCYL2, AMZ2, ANKRD52, ANO2, AP2A2, APOE, ARID1A, ARL6IP1, ASH1L, ATN1, ATP1B1, ATP1B2, ATP2B4, ATP5F1B, ATXN1, B4GALNT3, BAZ2A, BAZ2B, BCAT1, BET1L, BMI1,
BRPF3, C2CD5, CALM1, CBL, CBX5, CBY1, CCDC91, CCM2, CCND2, CD151, CD44, CD81, CDK17, CHI3L1, CHID1, CLASRP, CLU, CLVS1, COL2A1, COMMD3-BMI1, CORO1C, CRACD, CRYAB, CRYL1, CSGALNACT2,
CTSD, CUL2, DCLK1, DCUN1D4, DGKH, DHPS, DHX35, DNAJC3, DNM1L, EEF2, EGFR, EGR1, ELAVL2, ELK1, ERH, ETNK1, FAM174B, FAM227B, FAM78B, FIP1L1, FMNL2, FOXP2, FRMD4A, FRS2, GFAP,
GPR162, GRIN3B, HMGA2, IGSF5, IKBKB, ISY1, ISY1-RAB43, ITM2C, JCAD, KCNQ1, KDM5B, KIAA0825, KIF1B, KIT, KMT2C, KMT2E, LAP3, LARP4, LHFPL6, LNX1, LRP1, LRRN1, MAP3K2, MBOAT2, MBP,
MDM2, MED13L, MEIS3, MEIS3P1, MEIS3P2, MFAP3, MGAT5, MRPL3, MRPL51, MRPS28, MYO1A, MYO6, NALF1, NAV2, NAXE, NECTIN2, OS9, PAK4, PARP4, PCDHGA2, PCDHGA4, PEA15, PEF1, PES1, PLGRKT,
PPIG, PPP3CA, PPP6R1, PRKAR1B, PRPF3, PRPF38A, PSAP, PTMS, PTPRT, R3HDM2, RASSF7, RBMS3, RETREG1, RIC8A, RNH1, ROCK2, RPL30, RPL5, RPS21, SACS, SCD, SCUBE2, SEC61G, SELENOT, SIAH2,
SLC1A2, SLC6A8, SOX5, SPARC, SPIN1, SRD5A3, SREBF2, SRR, SRRM2, ST7, STAB1, STEAP1, STEAP1B, SUDS3, SV2C, SYT1, TAF15, TBC1D5, TCF7L1, TFDP2, TIGAR, TMBIM6, TMEM117, TPM3, TPST1,
TPT1, TPT1P8, TRIM44, TRIM66, TRMT6, TSSC4, TTLL11, URI1, VEGFA, VHL, VIM, XPR1, YEATS4, ZMIZ1, ZNF367

Set: PMC4445815-13073 2015 167 MOESM4 ESM.xlsx-TopHatFusion - gliomas-MAP3K2 MAP3K2
Study: PMC4445815
